GO term: TIM23 mitochondrial import inner membrane translocase complex
Species: Candida tropicalis MYA-3404
Database: Gene Ontology annotations
Description: The protein transport machinery of the mitochondrial inner membrane that typically transports proteins that possess a matrix-targeting N-terminal presequence. The TIM23 complex contains three essential Tim proteins: Tim17 and Tim23 are thought to build a preprotein translocation channel while Tim44 interacts transiently with the matrix heat-shock protein Hsp70 to form an ATP-driven import motor.
Identifier: GO:0005744
Synonyms: mitochondrial inner membrane pre-sequence translocase complex; mitochondrial inner membrane presequence translocase complex; Tim23 complex
Parent terms: is a inner mitochondrial membrane protein complex
Aspect: cellular component
Evidence codes: IEA electronic annotation

Genes annotated directly (3):
- TIM17 (protein transporter): part of, IEA
- TIM23 (protein transporter): part of, IEA
- TIM44 (protein translocase subunit): part of, IEA
